Organism: Homo sapiens
Source: ChEA3 tissue library, heart
Content: genes co-expressed with the factor in samples of this tissue

Co-expressed genes (300):
CD40, NFKBIB, GMIP, C1orf216, CXCL16, CC2D1A, SMOX, TREM1, ISG20, TSR3, PSTPIP1, RNASE10, DEF6, AMDHD1, IFT20, MPZL3, KLK10, TRPV4, MS4A4E, IKBKE, FCGR3B, IL1R2, RNF212, CNBD2, BRPF1,
GNG3, TDRD12, EMC4, CD70, GPN2, TAOK2, CACNA1B, TGFA, POLN, ARSK, PSG6, SLC6A11, AP1S3, RPS11P6, HSP90AA2P, ZNF419, UBASH3A, RAET1K, CASP8, FUT3, FRMPD2B, KRT18P59, RPSAP5, ACER3, RP11-331G2.6,
PKMP5, CFAP46, RPSAP69, GAPDHP20, ARHGAP42P4, CLCN2, GSDMA, TNRC18P3, PATE1, SLC51A, RP13-130D24.1, RP11-98P2.1, PPP1R26P2, SLC25A38P1, CKAP2P1, KRT8P11, RP11-1016B18.1, TTPA, OPN1MW, PNPLA1, DUX4L19, USP9YP3, CCL28, KRT76, OR14C36,
DDX6P2, OR11H6, KRTAP5-5, OR7D1P, AC009518.2, RP11-72M10.8, SIGLEC21P, RP11-15H7.2, RPL21P135, ZNF33CP, RP11-28O3.1, DISP1, RP11-294C11.8, SHC1P2, TSSK1A, RP11-160H12.3, AC007551.2, TP53AIP1, PDILT, GFRAL, OTOG, CHIAP2, AGGF1P3, UGT1A10, KCNV2,
MGMT, ANKMY1, SWSAP1, FAM9B, AP003068.18, SPATA31C1, SLC16A2, MZB1, RP11-270M14.1, SULT1C4, AC083899.1, HK3, CPB2, RAET1E, SLIRP, UPP2, SCML4, RP11-334E6.2, C4orf36, SLC9A4, ETF1P2, ZCWPW2, TEX101, MMP8, AC008686.1,
MAP3K15, EVPL, LAX1, TULP2, HMGB1P8, ANKRD36BP2, STAR, FAM90A24, DYNC2LI1, KCNAB3, SPATA21, KLF2P4, ACTG1P9, CLLU1, EEF1A1P4, MAGIX, RP11-820K3.3, MUC20P1, CIROZ, INPP5F, RP11-52B19.10, KB-1980E6.2, SDR42E1, PCDHA9, AK7,
ABCC2, SLC27A5, C16orf89, ARHGAP8, RP11-402K9.1, OTOA, RP3-499B10.3, SPC25, SLC26A8, MFSD2B, GCM1, SMCR8, SLC7A14, PKN1, P2RX3, RGS8, LIMK1, MANSC1, ABC7-42404400C24.1, CFAP74, ZFR2, MROH8, PRELID3A, ATF6B, RIMKLBP2,
PLD6, SLC38A11, ELAPOR1, NABP2, GALK2, CATSPERG, KCNC2, ZNF687, YRDC, RAP1GAP, GALR1, PSMD12, MRI1, SGO2, NAAA, PPP6C, SLC25A10, NTRK3, ACBD7, MDS2, LRTOMT, NEK2, CD101, VRK2, RP11-386I23.1,
AP1G1, ZNF114, KCNJ10, MPPED1, IL7R, BMP8B, DDX25, ADARB1, NIBAN3, RP11-212P7.1, ST7L, CAMK1G, MUC13, NOS2P3, RP11-526A4.1, TWIST1, TMEM191C, RAB5IF, MAP1LC3C, MTBP, B3GALT1, TSPAN19, PRKD3, FBXO24, PLEKHD1,
C12orf76, HLA-DQB1, RPS6KA5, C16orf95, FAM161A, STAP2, CTRL, KRT15, CINP, GCNT3, SEC14L6, APOBEC3G, TYW5, CTD-3105H18.18, FHDC1, HDDC3, RP11-345J4.3, ADH4, CACNA1A, CDH15, LY75-CD302, SGK3, HERPUD2, MRTFA, ZNF585A,
USP19, TALDO1, SIPA1L3, TENM1, DLGAP1, DCDC1, ZNF556, PRDM7, SLC39A13, TNFRSF9, ADISSP, SDCCAG8, TSSC2, PROSER3, RFLNB, CCDC125, PSMG3, RP11-586D19.1, INIP, CEP41, COQ7, PTRH1, FRMPD1, TCFL5, GSG1,
ZNF253, USP54, EPHA5, RP11-451G4.2, NAV3, ERICH1, SLC17A5, SCNN1A, MKRN1, ATP10B, PCDHGC3, ARFGAP3, TAF8, SLA, GIMAP2, CYTH4, SIGLEC14, ZNF765, ZNF677, SLC36A4, VDR, MRM3, TRIQK, ZFP64, UQCC3

Transcription factor: RELB (RELB proto-oncogene, NF-kB subunit)
